Organism: Xenopus laevis
Source: Xenbase phenotype annotations

Genes whose perturbation gives this phenotype (10):
- wbp11.S (WW domain binding protein 11 S homeolog): morpholino injection PMID:25209246
- sipa1l3.S (signal induced proliferation associated 1 like 3 S homeolog): morpholino injection PMID:27993984
- notch1.L (notch 1 receptor L homeolog): mRNA injection PMID:31899211
- sipa1l3.L (signal induced proliferation associated 1 like 3 L homeolog): morpholino injection PMID:27993984
- pqbp1.S (polyglutamine binding protein 1 S homeolog): morpholino injection PMID:25209246
- hes4.L (hes family bHLH transcription factor 4 L homeolog): morpholino injection PMID:25997789
- wbp11.L (WW domain binding protein 11 L homeolog): morpholino injection PMID:25209246
- hes4.S (hes family bHLH transcription factor 4 S homeolog): morpholino injection PMID:25997789
- pqbp1.L (polyglutamine binding protein 1 L homeolog): morpholino injection PMID:25209246
- fus.S (FUS RNA binding protein S homeolog): morpholino injection PMID:22713872

Phenotype: abnormally increased number of apoptotic cell
The presence of an increased number of apoptotic cell.
Identifier: XPO:0103631
Synonyms: Extra apoptotic cell
